Disease: autosomal recessive limb-girdle muscular dystrophy type 2K
Species: Danio rerio
Database: Alliance of Genome Resources disease annotations
Description: An autosomal recessive limb-girdle muscular dystrophy that has material basis in homozygous or compound heterozygous mutation in the gene encoding protein O-mannosyltransferase (POMT1).
Identifier: DOID:0110297
Synonyms: autosomal recessive limb-girdle muscular dystrophy 11; LGMD2K; LGMDR11; limb-girdle muscular dystrophy-dystroglycanopathy, type C1; limb-girdle muscular dystrophy-intellectual disability syndrome; limb-girdle muscular dystrophy, type 2K
Parent terms: is a autosomal recessive limb-girdle muscular dystrophy
Evidence codes: IEA electronic annotation

Associated genes (1):
- pomt1 (protein-O-mannosyltransferase 1): implicated via orthology, IEA based on POMT1 (Hsa)
